Gene set: HCC2814
Species: Homo sapiens
Database: Harmonizome dataset CCLE Cell Line Gene CNV Profiles
Description: cell line derived from lung (Cancer Cell Line Encyclopedia)
Set type: cell line
Association: gene-cell line associations by copy number variation of gene across cell lines
Measurement: copy number variation by microarray

High copy number (1072):
CHCHD7 FAM110B PLAG1 SDR16C5 APBA1 ZMAT3 LINC00578 KCNMB2 TBL1XR1 CAPN8 CAPN2 LOC100507651 LOC286177 LINC00588 LINC00968 PENK BPNT2 FAM133DP ST6GAL1 PYDC2 CCDC50 SPINT4 MGC2889 PLAAT1 ATP13A3
ATP13A5 GP5 ATP13A3-DT LSG1 CPN2 HES1 LRRC15 LINC00887 FAM43A TMEM44-AS1 TMEM44 OPA1-AS1 MRPL47 NDUFB5 ACTL6A PEX5L USP13 KCNMB3 MFN1 GNB4 ZNF639 CCDC39 TTC14 BCL6 LOC100131635
RTP2 MASP1 SST RTP4 DNAJB11 ADIPOQ ADIPOQ-AS1 SNORD2 KNG1 TBCCD1 AHSG CRYGS FETUB RPL39L SNORA81 SNORA4 SNORA63 MIR1248 TUBB8 PAK2 CLDN1 CEP19 TMEM207 CLDN16 SENP5
PIGX MELTF-AS1 MELTF LPP-AS2 FLJ42393 TPRG1-AS2 TPRG1 NCBP2AS2 LMBRD1 NCBP2 PIGZ COL9A1 RFC4 EIF4A2 LOC100507391 COL19A1 LINC01014 MIR944 P3H2 NRROS MIR4797 DLG1-AS1 BDH1 FYTTD1 RPL35A
LMLN OGFRL1 TTC28 ACTR3BP2 COL12A1 LOC100506804 COX7A2 CDC50A MIR9-3HG LINC00928 RHCG MIR9-3 MESP1 MESP2 PEX11A WDR93 TICRR PLIN1 MIR5094 ANPEP ARPIN ARPIN-AP3S2 AP3S2 GMNC UTS2B
OSTN MIR30A MIR30C2 LINC00472 MIR3123 NMNAT2 CRTC3 MIR4282 PCYT1A LINC00885 TM4SF19 DYNLT2B TM4SF19-DYNLT2B RNF168 UBXN7 SLC51A ZDHHC19 SMCO1 WDR53 TNK2 FILIP1 MRPS11 MRPL46 AEN MIR1179
DET1 MIR3529 MIR7-2 ISG20 RLBP1 FANCI ABHD2 POLG FXR1 DNAJC19 IDH2 NGRN MFGE8 GDPGP1 CIB1 SEMA4B TTLL13 ACAN HAPLN3 ACAP2 NTRK3-AS1 OPA1 XXYLT1 ST18 LOC647323
DPPA2P3 FAM135A MIR922 RUBCN LRCH3 DRC9 ANKRD18DP SENP6 ZNF710 KIF7 IL1RAP CD109 EEF1A1 KHDC3L OOEP DDX43 SLC17A5 KHDC1 DPPA5 KHDC1L GABARAPL3 KCNQ5-AS1 NTRK3 LPP MAP1LC3C
MIR4427 KCNK1 SDHAF4 CD34 MIR29C MIR29B2 LOC148696 CD46 HRG GPR63 NDUFAF4 FHL5 UFL1 SMAP1 B3GAT2 MIR4643 MYO6 CGAS MTO1 MANEA SNAR-I ZNF774 KCNQ5 EXO1 CHML
OPN3 RASAL2 RIOK1 SOX2-OT SOX2 FLJ46066 DISP1 HHIPL2 TAF1A BROX FAM177B MIA3 AIDA MIR2113 MMS22L KLHL32 MIR4464 IMPG1 BACH2 CCDC185 TLR5 SUSD4 SLC35F3 CFAP206 AKIRIN2
ORC3 SPACA1 PCMTD1 GJA10 LYRM2 MDN1 TSG1 LOC654342 EPHA7 FBXO28 RARS2 SLC35A1 WDR26 CNIH4 MIR320B2 TP53BP2 DEGS1 NVL MCCC1 B3GNT5 DCUN1D1 LAMP3 ATP11B PLD5 SNHG33
MCF2L2 CASP8AP2 IQGAP1 MIR4671 JMJD4 ZNF847P LOC100130093 WNT9A SNAP47 MIR5008 GJC2 PRSS38 IBA57 GUK1 ZNF678 RNF187 ACTA1 C1orf35 MIR3620 MRPL55 WNT3A ARF1 NUP133 SPHAR RAB4A
H2BC26 H2AC25 MIR4666A ATP13A4 FGF12 FUT9 MIR1231 MIR5191 NAV1 WDR64 RGS7 KMO SRSF12 PNRC1 PM20D2 GABRR1 LINC01590 C6orf163 SMIM8 UBE2J1 RRAGD COA6 LINC01354 TARBP1 PIK3CA
ARNT ELF3 SHISA4 TIMM17A IPO9 LMOD1 ANKRD6 DUSP5P1 TRIM17 H3-4 RHOU TRIM11 HTR1E LINC01550 CGA ZNF292 CCSAP RNGTT SNHG5 SNORD50A SNORD50B SYNCRIP GJB7 MB21D2 GABRR2
RIPPLY2 CEP162 MRAP2 TBX18 MAP3K7 TENT5A PRSS35 RNPEP SNX14 FCRLB FCRLA LINC01132 IRF2BP2 LINC00184 ELOVL4 TTK IRAK1BP1 CACNA2D3 HMGN3-AS1 FBXO45 GGT8P IGFN1 TMEM9 LCA5 SH3BGRL2
RWDD2A PGM3 APOD ME1 DOP1A NT5E CYB5R4 CNR1 SAMD5 SNAP91 UBE3D IBTK PPP1R2 PHIP HMGN3 ASCL5 CACNA1S KIF21B HGC6.3 FRMD1 AFDN CAGE1 DLG1 TPBG KIF25
HTR1B LINC01621 INAVA GPR25 CAMSAP2 MIR4486 NAV2-AS4 CSRP3 E2F8 NAV2-AS5 MRGPRX2 ZDHHC13 OBSCN FAM47B FCRL5 FCRL4 MAGEB16 RPL31P11 FAM47A TMEM47 CFAP47 LOC100129345 BCKDHB MIR4694 LOC100126784
TFRC DBX1 NR0B1 SNTG1 ADGRB3 SLC17A6 FANCF FCRL3 MIR1258 CWC22 HSPA6 ANO5 LINC01124 SP5 LOC220729 MAGEB2 MAGEB3 MAGEB1 MAGEB4 PRB1 DCAF17 METTL8 GORASP2 GAD1 ECI2
PRP4K FAM217A FAM50B FCGR3A TEX56P CHRNA1 FCGR2A WIPF1 CAPRIN1 PPP4R3C DLX1 DLX2 ITGA6 CHN1 CYBRD1 CCDC179 TASL GK SVIP GAS2 SLC6A5 TLK1 MYO3B HTATIP2 TNNT3
XPR1 PXDC1 VENTXP1 BET1L RAPGEF4-AS1 CIMAP1A PDK1 MIR933 ATP5MC3 ATF2 SDHAP1 SLC25A12 DYNC1I2 TAB3 HOXD13 EVX2 LNPK GPR155 PTPN5 RIC3 KCNQ1DN KCNQ1OT1 LMO1 MRPL23 H19
MIR675 MRPL23-AS1 PRMT3 SYT8 TNNI2 CTSD IFITM10 KCNQ1 MAGEB6 MAGEB18 TUB DCAF8L2 MAGEB10 EIF3F NLRP10 FKBP7 PJVK OR10A6 PRKRA TTN TTN-AS1 CCDC141 OR10A3 RAPGEF4 DCAF8L1
HOXD9 HOXD12 HOXD10 HOXD11 MTX2 HOXD8 HOXD-AS2 HOXD4 HOXD1 HOXD3 MIR10B HAGLR TMEM86A CD81 TSSC4 TRPM5 SCRN3 CIRSR SP9 SP3 LINC01305 MSMB CDKN1C NCOA4 OR5P3
RIC8A NLRP6 PGGHG IFITM5 HSPA7 SMYD2 OR5E1P MIR4298 FAM99A IFITM2 LSP1 LINC00538 PROX1 IFITM3 IFITM1 SIGIRR PKP3 ETV6 ANO9 LOC283299 PLEKHA3 RBM45 OSBPL6 CDCA7 HAT1
SRGAP2 FTHL17 DUSP8 KRTAP5-AS1 KRTAP5-4 KRTAP5-1 KRTAP5-2 RNU6-16P SPTY2D1 MISFA TSG101 LDHAL6A UEVLD TPH1 IGSF22 FCGR2C PHLDA2 NAP1L4 CARS1 SNORA54 MRGPRG MRGPRE TSPAN32 MRGPRG-AS1 ASCL2
C11orf21 OLA1 SLC67A1-AS SLC67A1 SIRT3 OSBPL5 MAP3K20-AS1 MAP3K20 RBMXL2 ZNF214 NLRP14 LDHC OR56B1 MIR548F5 SCT DRD4 CDHR5 B4GALNT4 FCGR3B TRIM34 OR52N4 YTHDC2 LINC01116 MIR1246 DPT
CENPF MRGPRX3 SAA3P FAM99B SAA1 HPS5 PSMD13 PTDSS2 TIMM10B ARFIP2 OR6A2 OR2AG1 OR10A2 OR10A4 OR2D2 RRP8 DNHD1 ILK TAF10 OR2AG2 KRTAP5-6 DCHS1 TPP1 GVINP1 OR10A5
OR52I2 OR52I1 TRIM68 OR56A1 KCNC1 MRPL17 IFT70A IFT70B MYOD1 MRGPRX4 LOC494141 SAA2-SAA4 SAA4 SAA2 OR52D1 UBQLN3 UBQLNL OR52H1 OR52B6 OR51G2 OR51G1 TRIM5 SERGEF TRIM22 OR51T1
OR2D3 OR52K1 OR52K2 OR51F2 OR52R1 KRTAP5-5 OR51F1 KRTAP5-3 OR51S1 OR51A7 BRSK2 SAAL1 HPX PXDNL SCARNA23 SLC22A23 OR52E2 OR7E12P ZNF195 OR52A1 OR52A5 RNH1 ASCL3 MIR210 MIR210HG
HRAS RASSF7 LRRC56 LMNTD2 ART5 SNORA3A RPL27A SNORA3B TRIM66 IRF7 OR52L1 TOLLIP-DT MUC2 MUC5B TOLLIP ZNF215 CEND1 PIDD1 SLC25A22 CD151 RPLP2 POLR2L CRACR2B SNORA52 PNPLA2
TSPAN4 MUC6 CHID1 AP2A2 SMPD1 APBB1 TMEM80 EPS8L2 LOC171391 AKIP1 GATD1 C11orf16 DEAF1 NEK7 SYT9 GTF2H1 SNORA23 TMEM9B NRIP3 KCNJ11 ABCC8 OR56A4 OR56B4 NCR3LG1 OR51B6
OR51B2 OR51B4 OR51M1 TRIM21 OR51Q1 LDHA CHRNA10 OVCH2 CYB5R2 NAV2 USH1C HBE1 ART1 TRIM3 HBD HBBP1 MMP26 OR51L1 OR51V1 HBB POLA1 ARX OR52J3 OLFML1 PMCHL1
IPO7 OR52E6 OR56A3 OR56A5 OR52N2 DENND2B OR51I1 OR7E14P LOC143666 PHRF1 STK33 TALDO1 CNGA4 C11orf42 FHIP1B OR52B2 OR52W1 FSHB SCUBE2 KRT8P41 MIR5691 OR52M1 OR51E2 KIAA1614 PCYT1B
PTPN14 STX6 LINC01699 MR1 IER5 OR51I2 RTP1 ZNF143 LOC644656 ADM OR51D1 OR51E1 C11orf40 PDE11A NUCB2 DENND5A PIK3C2A RPS13 NUP98 CAVIN3 LYVE1 SLC13A4 STMP1 FAM180A PDK3
SUPT20HL1 NUP205 HBG2 PPFIBP2 OR51B5 CNOT4 MTRNR2L8 MIR4485 RNF141 CACNA1E MIR610 KIF18A MTPN LUZP6 TRPC2 LUZP2 ARL14EP HNRNPA3 LOC100130691 MIR3128 NFE2L2 AGPS C11orf58 WEE1 TMEM41B
AMPD3 RHOG PGAP2 CBLL2 YY2 OR52B4 HBG1 IRAG1-AS1 ZFX-AS1 SUPT20HL2 PRDX4 EIF2S3 MIR4686 TSSC2 RD3 LINC00467 TRAF5 NEK2 SLC30A1 RCOR3 PLEKHM2 BDNF PTCHD1 NELL1 MIR4687
HNRNPKP3 TH IGF2 INS-IGF2 MIR483 INS IGF2-AS KCNA4 OR5P2 PLEKHA7 MUC4 CTR9 SNORD97 EIF4G2 MIR129-2 PHEX-AS1 CNKSR2 PHEX IRAG1 OR4S1 CXorf58 KLHL15 ZFX ACOT9 CDH12
AGAP7P MPPED2 API5 DCDC1 DDX53 TTC17 MMRN1 FCGR2B ZBED5 ZBED5-AS1 MIR670 KLHL34 MBTPS2 SMPX OR4C3 LIN7C BDNF-AS CSNK2A3 APOO LOC440028 GEMIN8 EGFL6 MUC15 LINC01203 SYT13
STIM1 TLR7 RRM1 CHST1 LOC100507384 LOC100506082 FAM9A LOC100288814 CCDC34 LGR4 SNORD67 SMS SLC5A12 METTL15 SAT1 GLRA2 SBF2-AS1 CREB3L1 LRP4 TCEANC FAM9C ATXN3L SWAP70 SOX6 MCC
EIF3M WT1-AS LRP4-AS1 LINC02716 SLC39A13 RAPSN PSMC3 CELF1 MIR5582 MTCH2 CALCB FREY1 MAPK8IP1 PACSIN3 CRY2 PHF21A PEX16 LARGE2 OR4X1 OR4X2 SEC14L1P1 BBOX1 ALKBH3-AS1 TLR8-AS1 TLR8
OR4B1 ARFGAP2 PACC1 CHRM4 DGKZ MIR4688 MDK MIR3160-1 MIR3160-2 MOSPD2 FANCB OFD1 TRAPPC2 RAB9A PRDM11 TMSB4X LOC221122 MIR548AJ2 TP53I11 ALX4 GS1-600G8.3 PRPS2 SLC35C1 ALKBH3 MIR4299
TSPAN18 WT1 VCX3B PTH FAM9B FIBIN SPI1 SHROOM2 COL26A1 PTPMT1 KBTBD4 FAM180B NDUFS3 C1QTNF4 CALCA CYP2R1 CD82 ANOS1 MYBPC3 INSC IL1RAPL1 CCDC73 PRRG4 IMMP1L C11orf96
ACCSL RCN1 GOLGA8EP VEGFD ASB11 PIGA ASB9 HARBI1 GPM6B COPB1 GALNT18 CCKBR PAX6 HSD17B12 GPR143 AGBL2 DDB2 NR1H3 ACP2 CLCN4 MADD EIF1AX RPS6KA3 SCARNA9L BEND2
ACCS EXT2 FOLH1 CA5B INE2 AP1S2 ZRSR2 BMX CLTRN KCNAB1-AS2 CSTPP1 AMBRA1 ATG13 LOC100507205 SLC33A1 PSMA1 OR52E8 FNBP4 PAX6-AS1 BMAL1 VCX2 CKAP5

Low copy number (724):
SLIT1-AS1, FER1L6, ARAP2, CCDC148-AS1, KDM6A, TNP1, SSX1, CX3CR1, CCDC148, HECW2, ZNF578, COL11A1, BMP5, RHBDF1, PDE4B, USP24, RYR2, LINC01061, JAK1, DPF2, TIGD3, SLC25A45, FRMD8, RAVER2, ABCA12,
DLC1, COBLL1, SLC38A11, LOC645513, ARLN, FABP2, CDH2, LINC00115, SLIT1, USP53, METAP1D, KCNIP4, LINC01128, LIPC, PDE5A, WFDC8, S100A9, ZNF728, LNX2, PARD3B, PCDH11X, ISL2, NIPSNAP2, DEFB134, MSRA,
PPP2CB, UBXN8, GSR, RBPMS-AS1, MIR3926-1, MIR3926-2, LONRF1, LINC00208, SLC35G5, TDH, TEX15, KLLN, MIR3148, SARAF, LINC00589, PTEN, MBOAT4, LEPROTL1, RBPMS, SMIM18, DEFB135, NEIL2, PURG, MIR4287, ESCO2,
PBK, MIR598, MIR1322, INTS9, DUSP4, EXTL3, MIR4288, MIR3622A, MIR3622B, CLU, ELP3, DCTN6, LINC02209, DEFB136, FAM167A-AS1, PNOC, SOX7, FZD3, CCDC25, CHRNA2, ADAMDEC1, PNMA2, TRIM35, FBXO16, GATA4,
AMY2A, NAA15, SEC24D, NKX3-1, STC1, MOB4, MARS2, RFTN2, ZNF395, LZTS1, ATP6V1B2, INTS10, LPL, LZTS1-AS1, NKX2-6, LOC100128993, SH2D4A, WRN, C8orf74, KIF13B, MTMR9, CTSB, NEFL, NEFM, EPHX2,
GTF2E2, ADAM7, CFL1P1, LOC286114, DEFA5, C2orf66, GTF3C3, LOC100130452, HSPE1-MOB4, HSPD1, HSPE1, SF3B1, COQ10B, SLC18A1, OR4F21, HMBOX1, GNRH1, PTK2B, SCARA3, ADRA1A, CFAP210, PHOSPHO2, PPIG, KLHL23, METTL5,
SSB, UBR3, ENTPD4, DEFA3, NUGGC, CCDC150, MIR4659B, MIR4659A, TRMT9B, LOC100287015, PPP1R3B, MIR4660, ERI1, R3HCC1, TNFRSF10A, TNFRSF10A-DT, KCTD9, CDCA2, CHST11, PPP2R2A, GS1-24F4.2, CERS6-AS1, SPC25, DHRS9, BBS5,
KLHL41, FASTKD1, PHOSPHO2-KLHL23, LOC100507156, MIR597, MIR124-1, MIR124-1HG, XPO7, NPM2, FGF17, DOK2, SFTPC, LGI3, REEP4, MIR320A, POLR3D, PHYHIP, PIWIL2, AGPAT5, LOC286059, DPYSL2, DEFA4, GMDS, BOLL, C8orf58,
SORBS3, PDLIM2, BIN3-IT1, CLDN23, PRSS55, EBF2, GFRA2, CHMP7, TNFRSF10D, DOCK5, SCN7A, BNIP3L, DEFB1, B3GALT1, G6PC2, PINX1, CEP85L, NUDT18, HR, DMTN, RHOBTB2, TNFRSF10B, LOC254896, TTC21B, TTC21B-AS1,
LOC100506124, BLK, FDFT1, FHIP2B, FAM86B3P, DEFA6, ANKRD44, EGR3, BMP1, PDXDC1, PRAG1, NFKBIE, MIR4647, TMEM151B, SLC29A1, HSP90AB1, SLC35B2, MIR4774, NOSTRIN, MIR4268, MIR561, ZSWIM2, SLC4A3, STK11IP, XKR5,
SATB2-AS1, PPP3CC, CHPF, MIR3132, TMEM198, MIR3131, TTLL4, CYP27A1, SLC23A3, CNOT9, PRKAG3, RNF25, ASIC4, WNT10A, STK36, WNT6, VIL1, SLC11A1, CTDSP1, MIR26B, DNPEP, PLCD4, LOC100129175, ZNF142, BCS1L,
LINC00608, FEV, ZFAND2B, DES, RETREG2, MIR375, SPEG, CDK5R2, CRYBA2, IHH, USP37, ABCB6, GMPPA, CFAP65, GLB1L, ANKZF1, RESP18, STK16, TUBA4A, MIR153-1, TUBA4B, PTPRN, DNAJB2, ATG9A, OBSL1,
INHA, FGL1, MFHAS1, MIR4642, SPATS1, GALNT3, DRC5, CNOT7, ZDHHC2, FGF20, TNKS, TMEM63B, MRPL14, CAPN11, TFPI, GULP1, GSTA3, SATB2, LOC100507140, MAIP1, CXCR1, NHEJ1, CATIP, TMBIM1, SIRPB1,
NAT2, CXCR2, MSTN, SLC39A14, ORMDL1, LOC157273, ASNSD1, PMS1, SLC40A1, CDC5L, CFLAR-AS1, HIBCH, BZW1, INPP1, AARS2, VPS37A, HYCC2, COL3A1, MIR1245A, MIR3606, MIR1245B, DIRC1, MIR3129, COL5A2, LOXL2,
FAM171B, PGK2, CRISP3, CRISP2, GLYATL3, C6orf141, RHAG, GSTA5, AOX1, CFLAR, TYW5, NEMP2, MFSD6, AAMP, GPBAR1, PNKD, CNPPD1, NAT1, GCG, FAP, DPP4, GCA, AKAP19, CXCR2P1, RUFY4,
ANKAR, LINC03040, PCM1, ORC2, NDUFB3, IL17F, MIR133B, MIR206, IL17A, KBTBD11, FARSB, XKR6, MRPS10, GUCA1B, LOC730101, PAQR8, EFHC1, MCM3, GSTA7P, PDGFRL, MMUT, CENPQ, CRISP1, CASP10, KCTD18,
C2orf69, SGO2, NABP1, NAB1, ARPC2, SCARA5, ENPP5, ENPP4, BIN3, ASAH1, SCN3A, SCN2A, IFIH1, PIP4P2, PEBP4, DEFB133, DEFB114, DEFB113, DEFB112, DEFB110, STK17B, OSGEPL1, SPATS2L, MIR4661, CLK1,
PPIL3, NIF3L1, AOX2P, STMN4, TDRD6, ANKRD66, SLC25A27, PLA2G7, MTDH, ZC3H15, DEFA10P, RSPH9, MRPS18A, GTPBP2, MAD2L1BP, VEGFA, SNORA70F, TFAP2D, CCDC140, MOGAT1, TOMM6, FRS3, PRICKLE4, PGC, GUCA1A,
ZNF804A, ADAM28, LOC286083, KCNE4, MIR383, MIR4641, TFEB, ELOC, TMEM70, TDRP, SCN1A, RPL37A, CCAR2, ADGRF5, WDR75, LRRC69, NECAB1, OTUD6B, TNS1, SLC26A7, MTERF3, PSMD14, CALB1, CLN8, MIR596,
RIPK2, TSPYL5, RBM12B, RBM12B-AS1, STAU2-AS1, TMEM67, RPL7, LAPTM4B, STK39, LOC100130301, RDH10, ATP6V0CP3, TBCC, PEX39, BICRAL, RPL7L1, C8orf48, FSBP, POLH, XPO5, POLR1C, YIPF3, LRRC73, DLK2, TJAP1,
GRB14, FLJ39080, MIR2052, TFAP2B, RP1L1, TNFRSF10C, MEP1A, TRAM2, IGFBP5, BYSL, MED20, CRIP3, SLC22A7, ZNF318, TTBK1, DNPH1, TMEM237, FSIP2, NCR2, TREML3P, TREM1, TREML5P, TREML4, TREM2, TREML1,
OARD1, TSPO2, APOBEC2, FOXP4, CALCRL, LRP2, ITGAV, CARF, WDR12, UBE2W, LY96, TAF8, CASP8, ADGRF1, MYO1B, TMEM64, C8orf88, MIR586, LINC01512, OPN5, ADGRF4, ADGRF2P, DECR1, UQCRB, NBN,
CFAP418, LOC100500773, CYP39A1, GEM, CIBAR1, MIR378D2, PDP1, PRPH2, UBR2, PLEKHF2, MIR5681A, MIR5681B, SGPP2, PAX3, STRADB, IGFBP2, PCGEM1, USP49, EPHA4, PTK7, SRF, CUL9, XIRP2, SLC39A10, UNC5CL,
NFYA, TRAK2, SCG2, TRERF1, ZBTB10, TMEM14A, FAM117B, ACSL3, RUMY2, GLS, KLC4, PPP2R5D, CUL7, RRP36, MEA1, PEX6, MRPL2, PTCRA, GNMT, CNPY3, KLHDC3, ICA1L, MIR4785, HEY1, RUNX2,
ANGPT2, SLC4A10, OSGIN2, TDRG1, TBR1, PECR, TMEM169, TERF1, GDAP1, CPNE3, RMDN1, ATP6V0D2, DCAF4L2, TREML2, LINC02906, TP53INP1, INTS8, NDUFAF6, CCNE2, MIR548AO, NR4A2, PI15, DEFT1P2, DEFT1P, DEFA1,
DEFA1B, CD28, SNORD70, SNORD11, SNORD11B, C6orf132, E2F5, RBIS, CATSPERT, FZD7, CDK15, SERPINE2, MRPL44, AP1S3, ATIC, FN1, TNFRSF21, ABCC10, NOP58, FCGR1BP, H2BP1, ERMN, FTCDNL1, STAT4, FBXO25,
ACVR1, LINC01963, CSGALNACT1, FIGN, STMN2, GPD2, ALS2, H3P6, MIR5708, FLJ46284, LINC00951, PTDSS1, FABP5, PMP2, FABP9, FABP12, FABP4, PSKH2, PTCHD4, WWP1, MOCS1, HNF4G, TRIQK, PKHD1, CA1,
XRCC5, CA3, CA2, LOC100288748, ESRP1, DPY19L4, MIR3150A, MIR3150B, LINC01298, RASA2, RNF7, ABCB11, GRK7, CTLA4, SFMBT1, CA13, DCDC2, SCN9A, MPP4, CCL20, WDFY1, FLACC1, WDSUB1, ZNF596, CAVIN2,
UPP2, ACVR1C, CYTIP, SMARCAL1, FAM66A, MRPS28, TMEFF2, KCNH7, RAD54B, MIR5702, ZFAND1, IMPA1, SLC10A5, SBSPON, SDC2, CDH17, CIBAR1-DT, PXYLP1, LRRCC1, ZFHX4-AS1, ICOS, MSR1, CYP20A1, ATP1B3
